9-cis-10'-apo-beta-carotenal cleavage oxygenase activity
Arabidopsis thaliana, Gene Ontology annotations

Catalysis of the reaction: 9-cis-10'-apo-beta-carotenal + 2 O2 = carlactone + (2E,4E,6E)-7-hydroxy-4-methylhepta-2,4,6-trienal.

Identifier: GO:0102396
Parent terms: is a oxidoreductase activity, acting on single donors with incorporation of molecular oxygen, incorporation of two atoms of oxygen
Aspect: molecular function
Evidence codes: IEA electronic annotation

Genes annotated directly (1):
- CCD8 (carotenoid cleavage dioxygenase 8): enables, IEA
